# hereditary spastic paraplegia 43

Organism: Mus musculus
Source: Alliance of Genome Resources disease annotations
Evidence codes: IEA electronic annotation

A hereditary spastic paraplegia that has material basis in mutation in the C19ORF12 gene on chromosome 19q12.

Associated genes (1):
- 1600014C10Rik (RIKEN cDNA 1600014C10 gene): implicated via orthology, IEA based on C19orf12 (Hsa)

Identifier: DOID:0110795
Synonyms: autosomal recessive spastic paraplegia 43; autosomal recessive spastic paraplegia type 43; SPG43
Parent terms: is a autosomal recessive disease; is a hereditary spastic paraplegia
